Phenotype: spermine biosynthetic process
Species: Danio rerio
Database: ZFIN single-gene phenotypes, by affected structure or process
Description: The chemical reactions and pathways resulting in the formation of spermine, a polybasic amine found in human sperm, in ribosomes and in some viruses and involved in nucleic acid packaging.
Identifier: GO:0006597
Synonyms: spermine anabolism; spermine biosynthesis; spermine formation; spermine synthesis
Parent terms: is a polyamine biosynthetic process; is a spermine metabolic process
Aspect: biological process

Genes whose perturbation gives this phenotype (1):
- sms (spermine synthase): (decreased occurrence) TU + CRISPR3-sms ZDB-PUB-160525-12
